Gene list: energy reserve metabolic process
Species: Homo sapiens
Database: Harmonizome dataset GO Biological Process Annotations 2025
Description: The chemical reactions and pathways by which a cell derives energy from stored compounds such as fats or glycogen. (Gene Ontology, GO_0006112)
Link: http://amigo.geneontology.org/amigo/term/GO:0006112
Set type: biological process
Association: gene-biological process associations from curated gene annotations
Measurement: association by literature curation

Genes (21):
- ADGRF1 (adhesion G protein-coupled receptor F1)
- ADGRF5 (adhesion G protein-coupled receptor F5)
- ADRB3 (adrenoceptor beta 3)
- G6PC1 (glucose-6-phosphatase catalytic subunit 1)
- GBE1 (1,4-alpha-glucan branching enzyme 1)
- GFPT1 (glutamine--fructose-6-phosphate transaminase 1)
- GFPT2 (glutamine--fructose-6-phosphate transaminase 2)
- GSK3B (glycogen synthase kinase 3 beta)
- LEP (leptin)
- LEPROT (leptin receptor overlapping transcript)
- MRAP2 (melanocortin 2 receptor accessory protein 2)
- MT3 (metallothionein 3)
- NHLRC1 (NHL repeat containing E3 ubiquitin protein ligase 1)
- PHKG1 (phosphorylase kinase catalytic subunit gamma 1)
- PHKG2 (phosphorylase kinase catalytic subunit gamma 2)
- PID1 (phosphotyrosine interaction domain containing 1)
- PPP1R3C (protein phosphatase 1 regulatory subunit 3C)
- PRKAG2 (protein kinase AMP-activated non-catalytic subunit gamma 2)
- PYGL (glycogen phosphorylase L)
- PYGM (glycogen phosphorylase, muscle associated)
- UGP2 (UDP-glucose pyrophosphorylase 2)
